cAMP-dependent protein kinase regulator activity
Macaca mulatta, Gene Ontology annotations

Modulation of the activity of the enzyme cAMP-dependent protein kinase.

Identifier: GO:0008603
Synonyms: 3',5' cAMP-dependent protein kinase regulator activity; 3',5'-cAMP-dependent protein kinase regulator activity; adenosine 3',5'-cyclophosphate-dependent protein kinase regulator activity; cyclic AMP-dependent protein kinase regulator activity
Parent terms: is a protein kinase regulator activity
Child terms with annotated genes: cAMP-dependent protein kinase inhibitor activity (10)
Aspect: molecular function
Evidence codes: IEA electronic annotation

Genes annotated directly: enables, IEA (5):
PRKAG2 PRKAR1A PRKAR1B PRKAR2A PRKAR2B

Further genes annotated to more specific terms (5):
PKIA, PJA2, RAB13, PKIG, PKIB
